Myopathy with Lactic Acidosis, Hereditary
Rattus norvegicus, Rat Genome Database disease ontology annotations

Hereditary myopathy with lactic acidosis is an autosomal recessive muscular disorder characterized by childhood onset of exercise intolerance with muscle tenderness, cramping, dyspnea, and palpitations. Biochemical features include lactic acidosis and, rarely, rhabdomyolysis. It is a chronic disorder with remission and exacerbation of the muscle phenotype. yopathy with lactic acidosis, also known as Swedish type myopathy with exercise intolerance, is caused by homozygous or compound heterozygous mutation in the ISCU gene, encoding the iron-sulfur cluster scaffold protein, on chromosome 12q24. (OMIM)

Identifier: DOID:9006323
Synonyms: HEREDITARY MYOPATHY WITH LACTIC ACIDOSIS DUE TO ISCU DEFICIENCY; HML; Iron-Sulfur Cluster Deficiency Myopathy; ISCU-RELATED CONDITION; Myoglobinuria due to Abnormal Glycolysis; Myopathy with Deficiency of Iron-Sulfur Cluster Assembly Enzyme
Parent terms: is a muscular disease; is a lactic acidosis
Evidence codes: ISO sequence orthology

Genes annotated directly (1):
- Iscu (iron-sulfur cluster assembly enzyme): ISO from CTD; ISO from OMIM; ISO from ClinVar PMID:18296749
